# ZNF335 (zinc finger protein 335)

Organism: Homo sapiens
Source: ChEA3 tissue library, osteoblast
Content: genes co-expressed with the factor in samples of this tissue

Co-expressed genes (299):
HPS4, ANKMY1, POLM, CEP164, WASH5P, ANKS3, ENOSF1, EME2, USP35, MAPK8IP3, STK11IP, SZT2, SLC26A1, CCDC142, DGKQ, PKD1P6, PLEC, STAG3, ZXDC, SNAPC4, DNAH1, SPATA20, POMT1, SFSWAP, ANKZF1,
GIGYF1, E4F1, OGFOD2, UBR4, PLXNB2, DUXAP9, AP000347.2, TBC1D24, RP11-574K11.31, SCAND2P, SLC49A3, CC2D1B, FLYWCH1, LINC01347, SPPL2B, MROH1, CUL9, RP11-496I2.5, PRSS53, SPG7, TECPR1, PKD1P1, AL589743.1, PLXNA1, SCART1,
POLG, TYK2, UBAP1L, MAN2C1, SLC25A37, ACCS, CSPG4P10, PLEKHM1P1, MXRA8, ZNF276, ACAD10, SREBF1, TUBGCP6, STAG3L3, FBF1, PPP1R16A, GTF2IP20, SGSM2, TMEM234, LZTS2, INPP5E, MZF1, RHBDF1, TSC1, EP400P1,
PMS2P3, NPIPA1, PKD1, SIRT7, RTEL1-TNFRSF6B, PTTG1IP, SLC16A4, MYL5, KRABD3, WSB1, RNF215, FCHSD1, CCDC57, DNHD1, DYNLT4, NF1P4, FCSK, CCDC17, FAM156A, DIDO1, PPP6R2, TP53BP1, HERC2P9, DNM1P33, KDM2A,
FLCN, DCDC2B, LRRC14, MC1R, DENND6B, SEC61A2, CIRBP, NINL, ACAP3, RP11-958N24.1, KLC1, ARHGAP27, ABCA7, PABPC1L, WDR55, LUC7L, FHIP1B, RECQL5, RP11-927P21.4, MICALL2, IBSP, TBC1D2, MAMDC4, ZNF133, WDR27,
PCNX3, MTRNR2L2, NPIPB4, PIEZO1, KATNIP, OPLAH, ABCC10, EPN3, CLBA1, LA16C-60H5.7, SMG1P7, AGO4, GON4L, ZNF333, TPCN2, PILRB, AC009477.7, TTC7A, UVSSA, NLRC5, MLH3, D2HGDH, CROCC, ZNF316, TSC2,
EVC2, CABIN1, CYBC1, ZFYVE28, OSBPL3, WDR90, ZBTB40, DUXAP8, IL16, KHNYN, QRICH2, RP11-206L10.2, GSAP, TNFRSF19, CLK2, ZSWIM8, IL18BP, FAM193A, LMBR1L, ZNF839, ZNF75A, SLC27A1, HOXA6, MCOLN3, ADAMTS6,
DYRK1A, LIME1, INTS3, CPSF4, ABCB8, USP9YP19, IRX3, STAT2, RUFY3, ZNF767P, CCDC78, LCAT, TNK2, HCN3, STAG3L2, HLA-DPA1, DNASE1L2, CREBZF, CDAN1, AGAP5, PDXDC2P, TXLNA, KANSL1, ALPK1, FAM193B,
ZSCAN18, LZTR1, LENG8, IFT172, SALL4, COL10A1, CAPN10, ICAM2, CDK13, COX20P2, IGHV3-33, LSP1P3, NEURL4, CHAD, AC024560.3, SPAG17, PER2, CCDC14, FAM111A, MRNIP, KLHL3, RPL31P20, ERV3-1, NBPF15, PHYKPL,
ALOX12, VARS2, ARHGEF10L, RBM5, NBPF11, CATSPERH, PTPRS, SLC12A4, DOK3, CC2D1A, HHIPL1, DIP2A, ZNF701, GPT, MAST2, TAS1R3, EFHC1, LRP2BP, NDST2, TEPSIN, VPS16, GOLGA8B, OR2L3, RP11-328P23.3, HEMK1,
MED15P6, MTRNR2L3, MAP3K4, ITPR3, CTD-2128F4.1, PACS2, MTRNR2L4, CTD-2311B13.10, CLCN6, GOLGA3, ZNF514, MATCAP1, TTLL3, CCNL2P1, ASXL1, ZNF500, SRGAP2, WASH6P, TRIOBP, CEP170B, STRIP1, GLB1L3, INTS1, HOXC9, TRPV1,
ELMOD3, ZNF646, POLR1HASP, ZNF365, SBF1, CCN6, CCDC74B, TBC1D3B, TAOK2, CCDC154, PPP4R1L, FAAP100, GBA2, RTKN, INPPL1, RNF31, CAPN15, YJU2B, C20orf204, CHD2, SFXN3, FBXL8, LAT, ZNF783
